Organism: Sus scrofa
Source: Gene Ontology annotations
Aspect: biological process
Evidence codes: IEA electronic annotation

Genes annotated directly (3):
- ICAM1 (intercellular adhesion molecule 1): involved in, IEA
- VCAM1 (vascular cell adhesion molecule 1): involved in, IEA
- EZR (ezrin): involved in, IEA

GO term: membrane to membrane docking
The initial attachment of a membrane to a target membrane, mediated by proteins protruding from the two membranes. Docking requires only that the membranes come close enough for the proteins to interact and adhere.
Identifier: GO:0022614
Synonyms: membrane-membrane docking
Parent terms: is a membrane docking
